# surfactant secretion

Organism: Bos taurus
Source: Gene Ontology annotations
Aspect: biological process
Evidence codes: IEA electronic annotation

The regulated release of surfactant by a cell or tissue.

Genes annotated directly (2):
- TMEM63A (transmembrane protein 63A): involved in, IEA
- TMEM63B (transmembrane protein 63B): involved in, IEA

Identifier: GO:0160069
Parent terms: is a secretion; part of surfactant homeostasis
